GO0001709 cell fate determination
Homo sapiens, miEAA, miRWalk GO mature

microRNAs (62):
- hsa-miR-744-5p
- hsa-miR-34a-5p
- hsa-miR-151a-3p
- hsa-miR-26a-5p
- hsa-miR-524-5p
- hsa-miR-186-5p
- hsa-miR-181c-5p
- hsa-miR-30d-5p
- hsa-miR-26b-5p
- hsa-miR-512-5p
- hsa-miR-34b-3p
- hsa-miR-877-5p
- hsa-miR-193b-3p
- hsa-miR-29b-3p
- hsa-miR-107
- hsa-miR-3679-3p
- hsa-miR-18a-3p
- hsa-miR-375-3p
- hsa-miR-183-5p
- hsa-miR-148b-5p
- hsa-miR-518a-5p
- hsa-miR-876-3p
- hsa-miR-103a-3p
- hsa-miR-34c-5p
- hsa-miR-133b
- hsa-miR-124-3p
- hsa-miR-193a-3p
- hsa-miR-155-5p
- hsa-miR-892b
- hsa-let-7c-5p
- hsa-let-7b-5p
- hsa-miR-29c-3p
- hsa-miR-335-5p
- hsa-miR-1-3p
- hsa-miR-153-3p
- hsa-miR-661
- hsa-miR-181a-5p
- hsa-miR-92a-3p
- hsa-miR-320a-3p
- hsa-miR-16-5p
- hsa-miR-17-5p
- hsa-miR-25-3p
- hsa-miR-27b-3p
- hsa-miR-181b-5p
- hsa-miR-582-5p
- hsa-miR-326
- hsa-miR-10b-5p
- hsa-miR-106a-5p
- hsa-miR-141-3p
- hsa-miR-148b-3p
- hsa-miR-615-3p
- hsa-miR-15a-5p
- hsa-miR-196a-5p
- hsa-miR-200c-3p
- hsa-miR-133a-3p
- hsa-miR-21-5p
- hsa-miR-423-5p
- hsa-miR-98-5p
- hsa-miR-29a-3p
- hsa-miR-101-3p
- hsa-miR-132-3p
- hsa-miR-130b-5p
